# regulation of early endosome to late endosome transport (GO:2000641)

Organism: Homo sapiens
Source: miEAA, GO Annotations indirect mature

microRNAs (309):
hsa-let-7b-5p, hsa-miR-101-3p, hsa-miR-106a-5p, hsa-miR-106b-5p, hsa-miR-1199-5p, hsa-miR-1200, hsa-miR-122-5p, hsa-miR-1225-3p, hsa-miR-1233-3p, hsa-miR-1244, hsa-miR-1255a, hsa-miR-1255b-5p, hsa-miR-125b-5p, hsa-miR-1268a, hsa-miR-1268b, hsa-miR-128-3p, hsa-miR-129-5p, hsa-miR-1307-3p, hsa-miR-130a-3p, hsa-miR-130b-3p, hsa-miR-132-3p, hsa-miR-133a-3p, hsa-miR-133b, hsa-miR-135a-5p, hsa-miR-141-5p,
hsa-miR-142-5p, hsa-miR-143-3p, hsa-miR-143-5p, hsa-miR-145-5p, hsa-miR-1470, hsa-miR-154-3p, hsa-miR-15a-5p, hsa-miR-15b-5p, hsa-miR-16-5p, hsa-miR-17-5p, hsa-miR-181a-5p, hsa-miR-181b-2-3p, hsa-miR-181b-3p, hsa-miR-181b-5p, hsa-miR-185-3p, hsa-miR-18b-3p, hsa-miR-193b-5p, hsa-miR-195-5p, hsa-miR-196a-5p, hsa-miR-196b-3p, hsa-miR-196b-5p, hsa-miR-197-3p, hsa-miR-199a-3p, hsa-miR-19a-3p, hsa-miR-19b-3p,
hsa-miR-203a-3p, hsa-miR-204-5p, hsa-miR-205-5p, hsa-miR-20a-5p, hsa-miR-20b-5p, hsa-miR-211-5p, hsa-miR-2110, hsa-miR-214-3p, hsa-miR-216b-5p, hsa-miR-224-5p, hsa-miR-23b-3p, hsa-miR-26b-5p, hsa-miR-28-5p, hsa-miR-296-3p, hsa-miR-301a-3p, hsa-miR-301b-3p, hsa-miR-3065-3p, hsa-miR-30a-5p, hsa-miR-30c-5p, hsa-miR-31-5p, hsa-miR-3119, hsa-miR-3135b, hsa-miR-3148, hsa-miR-3150a-3p, hsa-miR-3150b-3p,
hsa-miR-3157-3p, hsa-miR-3157-5p, hsa-miR-3170, hsa-miR-3182, hsa-miR-3183, hsa-miR-320a-3p, hsa-miR-320b, hsa-miR-329-3p, hsa-miR-335-5p, hsa-miR-33a-5p, hsa-miR-33b-5p, hsa-miR-34a-5p, hsa-miR-34b-3p, hsa-miR-34c-3p, hsa-miR-34c-5p, hsa-miR-3605-5p, hsa-miR-3609, hsa-miR-3613-3p, hsa-miR-3614-3p, hsa-miR-3616-5p, hsa-miR-3617-3p, hsa-miR-3646, hsa-miR-3649, hsa-miR-3652, hsa-miR-3662,
hsa-miR-3666, hsa-miR-3672, hsa-miR-3674, hsa-miR-3692-5p, hsa-miR-370-3p, hsa-miR-371b-3p, hsa-miR-371b-5p, hsa-miR-373-5p, hsa-miR-375-3p, hsa-miR-378a-3p, hsa-miR-383-3p, hsa-miR-3912-5p, hsa-miR-3927-3p, hsa-miR-3927-5p, hsa-miR-3936, hsa-miR-423-3p, hsa-miR-424-5p, hsa-miR-4252, hsa-miR-4253, hsa-miR-4261, hsa-miR-4271, hsa-miR-4279, hsa-miR-4286, hsa-miR-4287, hsa-miR-4295,
hsa-miR-4297, hsa-miR-4301, hsa-miR-4303, hsa-miR-432-5p, hsa-miR-4324, hsa-miR-4420, hsa-miR-4421, hsa-miR-4430, hsa-miR-4433a-3p, hsa-miR-4438, hsa-miR-4469, hsa-miR-448, hsa-miR-449a, hsa-miR-449b-3p, hsa-miR-450a-2-3p, hsa-miR-4514, hsa-miR-451a, hsa-miR-451b, hsa-miR-454-3p, hsa-miR-454-5p, hsa-miR-4638-5p, hsa-miR-4639-3p, hsa-miR-4643, hsa-miR-4659a-3p, hsa-miR-4659b-3p,
hsa-miR-4667-3p, hsa-miR-4668-5p, hsa-miR-4675, hsa-miR-4685-3p, hsa-miR-4689, hsa-miR-4691-3p, hsa-miR-4691-5p, hsa-miR-4692, hsa-miR-4695-3p, hsa-miR-4703-3p, hsa-miR-4708-5p, hsa-miR-4723-3p, hsa-miR-4725-3p, hsa-miR-4731-5p, hsa-miR-4732-5p, hsa-miR-4741, hsa-miR-4761-3p, hsa-miR-4768-3p, hsa-miR-4770, hsa-miR-4778-3p, hsa-miR-4784, hsa-miR-4795-5p, hsa-miR-4796-3p, hsa-miR-483-5p, hsa-miR-487a-3p,
hsa-miR-492, hsa-miR-494-3p, hsa-miR-497-5p, hsa-miR-498-5p, hsa-miR-499a-3p, hsa-miR-499b-3p, hsa-miR-5000-5p, hsa-miR-5003-5p, hsa-miR-500b-3p, hsa-miR-504-3p, hsa-miR-513a-5p, hsa-miR-5190, hsa-miR-519a-3p, hsa-miR-519b-3p, hsa-miR-519c-3p, hsa-miR-519d-3p, hsa-miR-526b-3p, hsa-miR-544b, hsa-miR-548a-5p, hsa-miR-548ab, hsa-miR-548ac, hsa-miR-548ad-5p, hsa-miR-548ae-5p, hsa-miR-548ah-5p, hsa-miR-548ak,
hsa-miR-548am-5p, hsa-miR-548ap-5p, hsa-miR-548aq-5p, hsa-miR-548ar-5p, hsa-miR-548as-5p, hsa-miR-548au-5p, hsa-miR-548av-5p, hsa-miR-548ay-5p, hsa-miR-548b-5p, hsa-miR-548bb-3p, hsa-miR-548bb-5p, hsa-miR-548c-5p, hsa-miR-548d-3p, hsa-miR-548d-5p, hsa-miR-548h-3p, hsa-miR-548h-5p, hsa-miR-548i, hsa-miR-548j-5p, hsa-miR-548k, hsa-miR-548l, hsa-miR-548o-5p, hsa-miR-548w, hsa-miR-548y, hsa-miR-548z, hsa-miR-550a-3p,
hsa-miR-552-5p, hsa-miR-5581-5p, hsa-miR-5587-5p, hsa-miR-5589-5p, hsa-miR-559, hsa-miR-5590-3p, hsa-miR-5693, hsa-miR-5698, hsa-miR-5699-3p, hsa-miR-573, hsa-miR-584-5p, hsa-miR-585-3p, hsa-miR-6085, hsa-miR-6088, hsa-miR-616-5p, hsa-miR-624-5p, hsa-miR-6499-3p, hsa-miR-6507-5p, hsa-miR-6512-3p, hsa-miR-660-3p, hsa-miR-668-3p, hsa-miR-6720-5p, hsa-miR-6734-3p, hsa-miR-6740-3p, hsa-miR-6741-3p,
hsa-miR-6748-3p, hsa-miR-6751-3p, hsa-miR-6758-5p, hsa-miR-6760-3p, hsa-miR-6763-5p, hsa-miR-6769b-3p, hsa-miR-6773-3p, hsa-miR-6777-3p, hsa-miR-6780b-5p, hsa-miR-6786-3p, hsa-miR-6789-3p, hsa-miR-6791-3p, hsa-miR-6792-3p, hsa-miR-6808-3p, hsa-miR-6810-5p, hsa-miR-6813-5p, hsa-miR-6817-3p, hsa-miR-6829-3p, hsa-miR-6831-5p, hsa-miR-6832-5p, hsa-miR-6845-3p, hsa-miR-6846-3p, hsa-miR-6849-3p, hsa-miR-6853-5p, hsa-miR-6855-5p,
hsa-miR-6856-5p, hsa-miR-6857-5p, hsa-miR-6858-5p, hsa-miR-6859-3p, hsa-miR-6862-5p, hsa-miR-6864-3p, hsa-miR-6867-3p, hsa-miR-6869-5p, hsa-miR-6873-3p, hsa-miR-6883-3p, hsa-miR-6888-5p, hsa-miR-6893-3p, hsa-miR-6894-5p, hsa-miR-7-5p, hsa-miR-7110-3p, hsa-miR-7111-3p, hsa-miR-7113-3p, hsa-miR-7152-5p, hsa-miR-7155-5p, hsa-miR-766-3p, hsa-miR-769-5p, hsa-miR-7850-5p, hsa-miR-7856-5p, hsa-miR-7973, hsa-miR-8054,
hsa-miR-8064, hsa-miR-873-3p, hsa-miR-888-5p, hsa-miR-889-3p, hsa-miR-9-3p, hsa-miR-9-5p, hsa-miR-92b-3p, hsa-miR-93-3p, hsa-miR-93-5p
